Curated Gene Ontology annotations of one organism
Evidence codes: ISS sequence or structural similarity

endoplasmic reticulum membrane (cellular component, GO:0005789)
- SEC11 (Signal peptidase complex catalytic subunit SEC11): located in, ISS

extracellular region (cellular component, GO:0005576)
- MGYG_00710 (Aspartic protease pepA): located in, ISS
- ECM14 (Inactive metallocarboxypeptidase ECM14): located in, ISS

vacuolar membrane (cellular component, GO:0005774)
- MGYG_01137 (Vacuolar membrane protease): located in, ISS

vacuole (cellular component, GO:0005773)
- ECM14: located in, ISS

15-cis-phytoene synthase activity (molecular function, GO:0046905)
- MGYG_02096 (Bifunctional lycopene cyclase/phytoene synthase): enables, ISS

lycopene beta cyclase activity (molecular function, GO:0045436)
- MGYG_02096: enables, ISS

metallocarboxypeptidase activity (molecular function, GO:0004181)
- ECM14: NOT enables, ISS

signal peptidase activity (molecular function, GO:0009003)
- SEC11: enables, ISS

Organism: Nannizzia gypsea CBS 118893
